Organism: Homo sapiens
Source: Harmonizome dataset Pathway Commons Protein-Protein Interactions
Set type: interacting protein
Association: protein-protein associations from low-throughput or high-throughput protein-protein interaction data
Measurement: association by data aggregation

Genes (7):
LGALS1, NFKBIA, PI4K2A, PI4KA, PIK3R1, SECTM1, SNAP29

Gene list: CD7
CD7 molecule. This gene encodes a transmembrane protein which is a member of the immunoglobulin superfamily. This protein is found on thymocytes and mature T cells. It plays an essential role in T-cell interactions and also in T-cell/B-cell interaction during early lymphoid development. [provided by RefSeq, Jul 2008] (NCBI Entrez Gene Database, 924)
Link: http://www.ncbi.nlm.nih.gov/gene/924
